TG(18:3(9Z,12Z,15Z)/20:4(5Z,8Z,11Z,14Z)/18:3(9Z,12Z,15Z))[iso3]
Homo sapiens, Harmonizome dataset HMDB Metabolites of Enzymes

Link: http://www.hmdb.ca/metabolites/HMDB10513
Set type: metabolite
Association: protein-metabolite associations by manual literature curation
Measurement: association by literature curation

Genes (26):
- APOC2 (apolipoprotein C2)
- CEL (carboxyl ester lipase)
- CES1 (carboxylesterase 1)
- DGAT1 (diacylglycerol O-acyltransferase 1)
- DGAT2 (diacylglycerol O-acyltransferase 2)
- GPAT3 (glycerol-3-phosphate acyltransferase 3)
- LIPC (lipase C, hepatic type)
- LIPE (lipase E, hormone sensitive type)
- LIPF (lipase F, gastric type)
- LIPG (lipase G, endothelial type)
- LPL (lipoprotein lipase)
- MGLL (monoglyceride lipase)
- MOGAT1 (monoacylglycerol O-acyltransferase 1)
- MOGAT2 (monoacylglycerol O-acyltransferase 2)
- MOGAT3 (monoacylglycerol O-acyltransferase 3)
- MTTP (microsomal triglyceride transfer protein)
- P4HB (prolyl 4-hydroxylase subunit beta)
- PLB1 (phospholipase B1)
- PLIN4 (perilipin 4)
- PNLIP (pancreatic lipase)
- PNLIPRP1 (pancreatic lipase related protein 1)
- PNLIPRP2 (pancreatic lipase related protein 2 (gene/pseudogene))
- PNLIPRP3 (pancreatic lipase related protein 3)
- PNPLA2 (patatin like domain 2, triacylglycerol lipase)
- PNPLA3 (patatin like domain 3, 1-acylglycerol-3-phosphate O-acyltransferase)
- PNPLA4 (patatin like domain 4, phospholipase and triacylglycerol lipase)
